Organism: Homo sapiens
Source: Enrichr library Orphanet Augmented 2021
Set type: genes associated with a disease
Resource: http://www.orphadata.org/

Genes (104):
CYP2C9, GC, GSTA2, MBL2, C8A, C3P1, CLRN3, FGA, SLC28A1, GBA3, APOH, EHHADH, SLC2A2, APOA5, ADH1A, UGT2A3, CYP3A7, UGT1A4, GIPC2, SERPINA6, UGT1A3, UGT2B15, F9, AMBP, HPX,
ABCB4, UGT2B27P, CYP2C19, GSTA1, FGB, MTND4P20, SMLR1, SAA4, C9, SERPINA11, CYP3A4, FABP1, HMGCS2, ABCG8, FETUB, OIT3, ADH1C, LRRC31, APOA4, ADH6, ENTPD5, CYP2C18, PRODH2, ALB, HNF4A,
HGD, FMO5, NAT2, AADAC, SLC17A1, ANGPTL3, F11, PON1, HAO1, SLC17A2, AKR1C4, ALDOB, PCK1, OTC, NR1H4, TM4SF4, KNG1, SERPINA4, MOGAT2, SLC17A4, PLA2G12B, CFHR5, F2, UGT2B4, TM4SF5,
SERPINC1, A1CF, C8B, CFHR2, C6, APOC3, NR0B2, HABP2, ADGRG7, SERPINA7, ABCB11, UGT1A9, TMEM82, UGT1A6, TAT, UGT2B10, CRP, AGXT2, AFM, ATP8B1, UGT2B7, APCS, C3orf85, HAO2, APOB,
FGG, SLC25A47, F13B, NR1I2

Gene list: Intrahepatic cholestasis of pregnancy ORPHA:69665
